Organism: Macaca mulatta
Source: Gene Ontology annotations
Aspect: biological process
Evidence codes: IEA electronic annotation

Genes annotated directly: involved in, IEA (4):
- PAICS (phosphoribosylaminoimidazole carboxylase and phosphoribosylaminoimidazolesuccinocarboxamide synthase)
- GART (phosphoribosylglycinamide formyltransferase, phosphoribosylglycinamide synthetase, phosphoribosylaminoimidazole synthetase)
- SHMT1 (serine hydroxymethyltransferase 1)
- PPAT (phosphoribosyl pyrophosphate amidotransferase)

Further genes annotated to more specific terms (3):
- PRPS1 (phosphoribosyl pyrophosphate synthetase 1)
- APRT (adenine phosphoribosyltransferase)
- HPRT1 (hypoxanthine phosphoribosyltransferase 1)

GO term: purine nucleobase biosynthetic process
The chemical reactions and pathways resulting in the formation of purine nucleobases, one of the two classes of nitrogen-containing ring compounds found in DNA and RNA, which include adenine and guanine.
Identifier: GO:0009113
Synonyms: purine base anabolism; purine base biosynthesis; purine base biosynthetic process; purine base formation; purine base synthesis
Parent terms: is a purine nucleobase metabolic process; is a nucleobase biosynthetic process; is a purine-containing compound biosynthetic process
Child terms with annotated genes: purine nucleobase salvage (2); adenine biosynthetic process (2); guanine biosynthetic process (1); hypoxanthine biosynthetic process (2)
